Organism: Homo sapiens
Source: Enrichr library lncHUB lncRNA Co-Expression
Set type: genes whose expression correlates most with the named gene across public RNA-seq samples
Resource: https://amp.pharm.mssm.edu/lnchub/

Genes (100):
ABHD10 APH1B ARHGAP6 ARIH2OS ATP6AP2 ATP6V0A4 ATP6V1A AUH BSND C11orf71 C3orf18 C8orf88 CBX7 CCDC110 CFL2 CGNL1 COQ7 CRELD1 CSGALNACT1 DMAC2L DUSP15 EID1 EID2B EPM2AIP1 FAM218A
FAM219B FAN1 FBXL2 GABARAPL1 GALNT17 GPD1L HEMK1 INCA1 INPP5J ISCU ITPR1 IVD JADE1 JPH2 KATNAL2 KLHDC2 KLHL3 KRABD2 MAPDA MTERF2 MTFR1L NDUFA5 NICN1 NUDT9 OGDHL
PCNX4 PEBP1 PHF1 POLI PPARGC1A PPP1R3E PRKAG2 PRKD1 PRMT9 PTGR2 PXK RAB9B RAP1GAP RPS6KA6 SCMH1 SEC22C SERINC4 SETMAR SH2B1 SLC25A4 SLC26A7 SLC2A11 SLC39A13 SNRPN SNURF
SYNJ2BP TBC1D1 TCTA TEX264 TIGD7 TMED4 TMEM129 TMEM213 TMEM8B TRMT9B USP19 USP51 WDR6 ZBED8 ZCWPW2 ZNF10 ZNF132 ZNF135 ZNF441 ZNF471 ZNF540 ZNF599 ZNF763 ZNF844 ZSCAN18

Gene list: ITPR1-DT
